# PMC5660143-109 2017 1582 MOESM3 ESM.xlsx-MSC-gene MSC

Organism: Homo sapiens
Source: Enrichr library Rummagene transcription factors
Set type: gene sets mined from supplementary tables of open-access papers
Resource: https://rummagene.com/

Genes (52):
ADAMTS6, ARHGAP12, ASXL1, CASP4, CASP5, CCSER2, CDK11A, CDK11B, CDK14, CEP192, CLIP1, COL1A1, COL1A2, CORO1C, CRKL, FAM13B, FBN1, FN1, GCFC2, GLIS3, GLS, GOLPH3, HIPK3, ITCH, KIF16B,
LIFR, LPAR1, LZIC, MTMR3, NDC1, NEK7, NR3C1, PHC3, PIK3C3, PLOD2, RARS1, RPS6, RTN4, SLC8A1, SMARCA5, SPAG16, SPG11, SRSF4, THBS1, TMEM165, TSHZ2, TUBA1B, TUBG1, UBXN7, VAMP3,
VAPB, XPO1

Study: PMC5660143
